GO term: positive regulation of Wnt protein secretion
Species: Xenopus laevis
Database: Gene Ontology annotations
Description: Any process that activates or increases the frequency, rate or extent of the controlled release of a Wnt protein from a cell.
Identifier: GO:0061357
Parent terms: is a positive regulation of cell communication; is a positive regulation of signaling; is a positive regulation of protein secretion; is a regulation of Wnt protein secretion
Regulates: positively regulates Wnt protein secretion
Aspect: biological process
Evidence codes: IMP mutant phenotype; ISS sequence or structural similarity

Genes annotated directly (3):
- wls.L (wntless Wnt ligand secretion mediator L homeolog): acts upstream of or within, IMP (has input wnt4.L) PMID:19223472; ISS (part of positive regulation of Wnt signaling pathway) PMID:16678096
- fgf8.L (fibroblast growth factor 8 L homeolog): acts upstream of or within, IMP (has input wnt8a.L; part of neural crest cell fate commitment; positively regulates positive regulation of canonical Wnt signaling pathway) PMID:18997112
- wls.S (wntless Wnt ligand secretion mediator S homeolog): acts upstream of or within, ISS (part of positive regulation of Wnt signaling pathway)
